# 2-methoxy-6-polyprenolphenol 4-hydroxylase activity

Organism: Schizosaccharomyces pombe
Source: Gene Ontology annotations
Aspect: molecular function
Evidence codes: IEA electronic annotation

Catalysis of the reaction: 2-methoxy-6-(all-trans-polyprenyl)phenol + 2 reduced [2Fe-2S]-[ferredoxin] + O2 + 2 H+ = 2-methoxy-6-(all-trans-polyprenyl)benzene-1,4-diol + 2 oxidized [2Fe-2S]-[ferredoxin] + H2O.

Genes annotated directly (1):
- coq6 (monooxygenase Coq6): enables, IEA

Identifier: GO:0120538
Parent terms: is a oxidoreductase activity, acting on paired donors, with incorporation or reduction of molecular oxygen, reduced iron-sulfur protein as one donor, and incorporation of one atom of oxygen
